Disease: breast metaplastic carcinoma
Species: Danio rerio
Database: Alliance of Genome Resources disease annotations
Description: A breast carcinoma that represents a mixed group of malignant neoplasms characterized by the histologic presence of two or more cellular types.
Identifier: DOID:4680
Synonyms: metaplastic carcinoma of breast; metaplastic carcinoma of the breast
Parent terms: is a breast carcinoma
Evidence codes: IEA electronic annotation

Associated genes (1):
- ccn6 (cellular communication network factor 6): implicated via orthology, IEA based on Ccn6 (Mmu)
